Organism: Homo sapiens
Source: DGIdb

Targets (6):
- BGLAP (bone gamma-carboxyglutamate protein): NCI
- NGFR (nerve growth factor receptor): GuideToPharmacology
- NTF4 (neurotrophin 4): NCI
- PIK3CG (phosphatidylinositol-4,5-bisphosphate 3-kinase catalytic subunit gamma): NCI
- STAR (steroidogenic acute regulatory protein): NCI
- TERT (telomerase reverse transcriptase): NCI

Compound: BDNF
